# combined immunodeficiency and megaloblastic anemia with or without hyperhomocysteinemia

Organism: Rattus norvegicus
Source: Alliance of Genome Resources disease annotations
Evidence codes: IEA electronic annotation

A vitamin metabolic disorder characterized by combined immunodeficiency, megaloblastic anemia, and variable additional phenotypes including hyperhomocysteinemia, hemolytic uremic syndrome, macrocytosis, epilepsy, hearing loss, retinopathy, mildly impaired intellectual development, lymphopenia involving all subsets, and low T-cell receptor excision circles that has material basis in compound heterozygous mutation in the MTHFD1 gene on chromosome 14q23.

Associated genes (1):
- Mthfd1 (methylenetetrahydrofolate dehydrogenase, cyclohydrolase and formyltetrahydrofolate synthetase 1): implicated via orthology, IEA based on MTHFD1 (Hsa)

Identifier: DOID:0070742
Synonyms: CIMAH; methylenetetrahydrofolate dehydrogenase 1 deficiency; MTHFD1 deficiency
Parent terms: is a vitamin metabolic disorder; is a autosomal recessive disease; is a combined immunodeficiency; is a megaloblastic anemia
